Organism: Caenorhabditis elegans
Source: Gene Ontology annotations
Aspect: cellular component
Further genes annotated only to more specific terms: 415
Evidence codes: IEA electronic annotation

Genes annotated directly (1):
- nduv-2 (putative NADH dehydrogenase): located in, IEA

GO term: organelle envelope
A double membrane structure enclosing an organelle, including two lipid bilayers and the region between them. In some cases, an organelle envelope may have more than two membranes.
Identifier: GO:0031967
Parent terms: is a cellular anatomical structure; part of membrane-bounded organelle; part of intracellular organelle
Child terms with annotated genes: nuclear envelope (126); mitochondrial envelope (290); organelle inner membrane (215); organelle outer membrane (53); organelle envelope lumen (28)
